Organism: Homo sapiens
Source: Harmonizome dataset GO Biological Process Annotations 2015
Set type: biological process

Genes (10):
CCR7, CD28, CD3E, CD74, DOCK2, FAS, GLI3, MINK1, SHH, ZAP70

Gene list: negative thymic t cell selection
The process of elimination of immature T cells in the thymus which react strongly with self-antigens. (Gene Ontology, GO_0045060)
Link: http://amigo.geneontology.org/amigo/term/GO:0045060
